GO term: 5'-3' RNA exonuclease activity
Species: Mus musculus
Database: Gene Ontology annotations
Description: Catalysis of the sequential cleavage of mononucleotides from a free 5' terminus of an RNA molecule.
Identifier: GO:0004534
Synonyms: 5'-3' exoribonuclease activity
Parent terms: is a 5'-3' exonuclease activity; is a RNA exonuclease activity, producing 5'-phosphomonoesters
Aspect: molecular function
Evidence codes: IBA biological aspect of ancestor; IDA direct assay; IEA electronic annotation; ISO sequence orthology; ISS sequence or structural similarity; NAS non-traceable author statement; TAS traceable author statement

Genes annotated directly (6):
- Cpsf3 (cleavage and polyadenylation specificity factor 3): enables, IDA PMID:18955505; IBA
- Dcp2 (decapping mRNA 2): enables, IEA; ISO
- Pld3 (phospholipase D family member 3): enables, ISS; IEA; ISO
- Pld4 (phospholipase D family member 4): enables, ISS; IEA; ISO
- Xrn1 (5'-3' exoribonuclease 1): enables, IDA PMID:9049243; TAS PMID:9218715; IBA; IEA; 1 more
- Xrn2 (5'-3' exoribonuclease 2): enables, NAS PMID:7885830; IEA; IBA; ISO
